transcription coregulator activity (GO:0003712)
Homo sapiens, miEAA, GO Annotations indirect mature

microRNAs (1372):
hsa-let-7a-2-3p, hsa-let-7a-3p, hsa-let-7a-5p, hsa-let-7b-3p, hsa-let-7b-5p, hsa-let-7c-3p, hsa-let-7c-5p, hsa-let-7d-5p, hsa-let-7e-5p, hsa-let-7f-1-3p, hsa-let-7f-2-3p, hsa-let-7f-5p, hsa-let-7g-3p, hsa-let-7g-5p, hsa-let-7i-3p, hsa-let-7i-5p, hsa-miR-1-3p, hsa-miR-100-5p, hsa-miR-101-3p, hsa-miR-103a-2-5p, hsa-miR-103a-3p, hsa-miR-105-5p, hsa-miR-106a-3p, hsa-miR-106a-5p, hsa-miR-106b-3p,
hsa-miR-106b-5p, hsa-miR-107, hsa-miR-10a-3p, hsa-miR-10a-5p, hsa-miR-10b-5p, hsa-miR-1182, hsa-miR-1183, hsa-miR-1184, hsa-miR-1185-1-3p, hsa-miR-1185-2-3p, hsa-miR-1185-5p, hsa-miR-1199-5p, hsa-miR-1200, hsa-miR-1203, hsa-miR-1207-3p, hsa-miR-1207-5p, hsa-miR-122-5p, hsa-miR-1224-3p, hsa-miR-1226-3p, hsa-miR-1226-5p, hsa-miR-1227-3p, hsa-miR-1228-3p, hsa-miR-1229-3p, hsa-miR-122b-5p, hsa-miR-1233-3p,
hsa-miR-1233-5p, hsa-miR-1234-3p, hsa-miR-1236-3p, hsa-miR-1238-5p, hsa-miR-124-3p, hsa-miR-1244, hsa-miR-1245a, hsa-miR-1245b-3p, hsa-miR-1246, hsa-miR-1249-5p, hsa-miR-1252-3p, hsa-miR-1253, hsa-miR-1255a, hsa-miR-1255b-2-3p, hsa-miR-1255b-5p, hsa-miR-1257, hsa-miR-125a-3p, hsa-miR-125a-5p, hsa-miR-125b-2-3p, hsa-miR-125b-5p, hsa-miR-126-5p, hsa-miR-1260a, hsa-miR-1260b, hsa-miR-1261, hsa-miR-1264,
hsa-miR-1266-5p, hsa-miR-1267, hsa-miR-127-5p, hsa-miR-1270, hsa-miR-1272, hsa-miR-1273h-3p, hsa-miR-1273h-5p, hsa-miR-1277-5p, hsa-miR-1278, hsa-miR-1279, hsa-miR-128-3p, hsa-miR-1281, hsa-miR-1283, hsa-miR-1284, hsa-miR-1285-3p, hsa-miR-1285-5p, hsa-miR-129-5p, hsa-miR-1294, hsa-miR-1295b-5p, hsa-miR-1296-3p, hsa-miR-1296-5p, hsa-miR-1297, hsa-miR-1301-3p, hsa-miR-1303, hsa-miR-1304-3p,
hsa-miR-1304-5p, hsa-miR-1305, hsa-miR-1306-5p, hsa-miR-1307-3p, hsa-miR-130a-3p, hsa-miR-130a-5p, hsa-miR-130b-3p, hsa-miR-132-3p, hsa-miR-1321, hsa-miR-1323, hsa-miR-1324, hsa-miR-133a-3p, hsa-miR-133b, hsa-miR-1343-3p, hsa-miR-1343-5p, hsa-miR-135a-5p, hsa-miR-135b-5p, hsa-miR-136-5p, hsa-miR-137-3p, hsa-miR-138-1-3p, hsa-miR-138-5p, hsa-miR-139-3p, hsa-miR-140-3p, hsa-miR-140-5p, hsa-miR-141-3p,
hsa-miR-142-3p, hsa-miR-142-5p, hsa-miR-143-3p, hsa-miR-143-5p, hsa-miR-144-3p, hsa-miR-145-3p, hsa-miR-145-5p, hsa-miR-1468-3p, hsa-miR-146a-5p, hsa-miR-1470, hsa-miR-147a, hsa-miR-148a-3p, hsa-miR-148b-3p, hsa-miR-148b-5p, hsa-miR-149-3p, hsa-miR-149-5p, hsa-miR-150-5p, hsa-miR-151a-3p, hsa-miR-151a-5p, hsa-miR-151b, hsa-miR-152-3p, hsa-miR-153-3p, hsa-miR-153-5p, hsa-miR-1539, hsa-miR-154-5p,
hsa-miR-155-5p, hsa-miR-15a-3p, hsa-miR-15a-5p, hsa-miR-15b-5p, hsa-miR-16-1-3p, hsa-miR-16-2-3p, hsa-miR-16-5p, hsa-miR-17-3p, hsa-miR-17-5p, hsa-miR-181a-5p, hsa-miR-181b-5p, hsa-miR-181c-5p, hsa-miR-181d-5p, hsa-miR-182-5p, hsa-miR-1825, hsa-miR-1827, hsa-miR-183-5p, hsa-miR-184, hsa-miR-185-3p, hsa-miR-185-5p, hsa-miR-186-3p, hsa-miR-186-5p, hsa-miR-18a-3p, hsa-miR-18a-5p, hsa-miR-1908-5p,
hsa-miR-1909-3p, hsa-miR-190a-3p, hsa-miR-190a-5p, hsa-miR-190b-5p, hsa-miR-191-3p, hsa-miR-1910-3p, hsa-miR-1912-3p, hsa-miR-1914-3p, hsa-miR-1915-3p, hsa-miR-1915-5p, hsa-miR-192-5p, hsa-miR-193a-3p, hsa-miR-193b-3p, hsa-miR-194-5p, hsa-miR-195-3p, hsa-miR-195-5p, hsa-miR-196a-5p, hsa-miR-196b-5p, hsa-miR-197-3p, hsa-miR-1976, hsa-miR-198, hsa-miR-199a-3p, hsa-miR-199a-5p, hsa-miR-199b-3p, hsa-miR-199b-5p,
hsa-miR-19a-3p, hsa-miR-19a-5p, hsa-miR-19b-1-5p, hsa-miR-19b-2-5p, hsa-miR-19b-3p, hsa-miR-200a-3p, hsa-miR-200b-3p, hsa-miR-200c-3p, hsa-miR-202-3p, hsa-miR-203a-3p, hsa-miR-203b-5p, hsa-miR-204-3p, hsa-miR-204-5p, hsa-miR-205-3p, hsa-miR-205-5p, hsa-miR-2052, hsa-miR-2054, hsa-miR-208a-3p, hsa-miR-208a-5p, hsa-miR-208b-5p, hsa-miR-20a-5p, hsa-miR-20b-5p, hsa-miR-21-5p, hsa-miR-210-3p, hsa-miR-211-5p,
hsa-miR-2110, hsa-miR-2113, hsa-miR-2115-5p, hsa-miR-2116-3p, hsa-miR-2116-5p, hsa-miR-2117, hsa-miR-212-3p, hsa-miR-214-3p, hsa-miR-214-5p, hsa-miR-215-3p, hsa-miR-215-5p, hsa-miR-216a-3p, hsa-miR-216a-5p, hsa-miR-216b-3p, hsa-miR-216b-5p, hsa-miR-217-5p, hsa-miR-218-5p, hsa-miR-219a-5p, hsa-miR-219b-3p, hsa-miR-22-3p, hsa-miR-22-5p, hsa-miR-221-3p, hsa-miR-222-3p, hsa-miR-222-5p, hsa-miR-223-3p,
hsa-miR-223-5p, hsa-miR-224-5p, hsa-miR-2276-5p, hsa-miR-2355-5p, hsa-miR-23a-3p, hsa-miR-23a-5p, hsa-miR-23b-3p, hsa-miR-23b-5p, hsa-miR-23c, hsa-miR-24-3p, hsa-miR-2467-3p, hsa-miR-2467-5p, hsa-miR-25-3p, hsa-miR-25-5p, hsa-miR-2681-5p, hsa-miR-2682-5p, hsa-miR-26a-5p, hsa-miR-26b-5p, hsa-miR-27a-3p, hsa-miR-27b-3p, hsa-miR-27b-5p, hsa-miR-28-3p, hsa-miR-296-3p, hsa-miR-296-5p, hsa-miR-298,
hsa-miR-299-3p, hsa-miR-299-5p, hsa-miR-29a-3p, hsa-miR-29b-2-5p, hsa-miR-29b-3p, hsa-miR-300, hsa-miR-301a-3p, hsa-miR-301a-5p, hsa-miR-301b-3p, hsa-miR-302a-3p, hsa-miR-302a-5p, hsa-miR-302b-3p, hsa-miR-302c-3p, hsa-miR-302c-5p, hsa-miR-302d-3p, hsa-miR-302e, hsa-miR-302f, hsa-miR-3064-3p, hsa-miR-30a-3p, hsa-miR-30a-5p, hsa-miR-30b-3p, hsa-miR-30b-5p, hsa-miR-30c-1-3p, hsa-miR-30c-2-3p, hsa-miR-30c-5p,
hsa-miR-30d-3p, hsa-miR-30d-5p, hsa-miR-30e-3p, hsa-miR-30e-5p, hsa-miR-31-5p, hsa-miR-3116, hsa-miR-3121-3p, hsa-miR-3122, hsa-miR-3124-3p, hsa-miR-3125, hsa-miR-3126-5p, hsa-miR-3127-3p, hsa-miR-3129-5p, hsa-miR-3130-5p, hsa-miR-3133, hsa-miR-3134, hsa-miR-3135b, hsa-miR-3138, hsa-miR-3140-3p, hsa-miR-3140-5p, hsa-miR-3143, hsa-miR-3145-3p, hsa-miR-3147, hsa-miR-3148, hsa-miR-3149,
hsa-miR-3150a-3p, hsa-miR-3150b-3p, hsa-miR-3153, hsa-miR-3154, hsa-miR-3155a, hsa-miR-3155b, hsa-miR-3158-5p, hsa-miR-3161, hsa-miR-3163, hsa-miR-3164, hsa-miR-3166, hsa-miR-3167, hsa-miR-3169, hsa-miR-3171, hsa-miR-3173-5p, hsa-miR-3175, hsa-miR-3179, hsa-miR-3180-5p, hsa-miR-3183, hsa-miR-3184-3p, hsa-miR-3184-5p, hsa-miR-3185, hsa-miR-3187-5p, hsa-miR-3188, hsa-miR-3189-5p,
hsa-miR-3190-3p, hsa-miR-3190-5p, hsa-miR-3191-5p, hsa-miR-3192-5p, hsa-miR-3199, hsa-miR-32-3p, hsa-miR-32-5p, hsa-miR-3200-5p, hsa-miR-3202, hsa-miR-320a-3p, hsa-miR-320b, hsa-miR-323a-3p, hsa-miR-323b-3p, hsa-miR-324-3p, hsa-miR-324-5p, hsa-miR-326, hsa-miR-328-3p, hsa-miR-328-5p, hsa-miR-329-3p, hsa-miR-330-3p, hsa-miR-330-5p, hsa-miR-331-3p, hsa-miR-331-5p, hsa-miR-335-3p, hsa-miR-335-5p,
hsa-miR-338-5p, hsa-miR-339-3p, hsa-miR-339-5p, hsa-miR-33a-3p, hsa-miR-33a-5p, hsa-miR-33b-3p, hsa-miR-33b-5p, hsa-miR-340-3p, hsa-miR-340-5p, hsa-miR-342-3p, hsa-miR-342-5p, hsa-miR-346, hsa-miR-34a-5p, hsa-miR-34b-5p, hsa-miR-34c-3p, hsa-miR-34c-5p, hsa-miR-3529-3p, hsa-miR-3605-3p, hsa-miR-3605-5p, hsa-miR-3606-3p, hsa-miR-3606-5p, hsa-miR-3609, hsa-miR-361-3p, hsa-miR-361-5p, hsa-miR-3611,
hsa-miR-3612, hsa-miR-3613-3p, hsa-miR-3613-5p, hsa-miR-3614-3p, hsa-miR-3614-5p, hsa-miR-3616-5p, hsa-miR-362-3p, hsa-miR-362-5p, hsa-miR-3622a-3p, hsa-miR-3622b-3p, hsa-miR-3622b-5p, hsa-miR-363-3p, hsa-miR-3646, hsa-miR-3650, hsa-miR-3652, hsa-miR-3654, hsa-miR-3658, hsa-miR-3659, hsa-miR-365a-3p, hsa-miR-365a-5p, hsa-miR-365b-3p, hsa-miR-365b-5p, hsa-miR-3660, hsa-miR-3662, hsa-miR-3663-5p,
hsa-miR-3664-3p, hsa-miR-3664-5p, hsa-miR-3666, hsa-miR-3667-3p, hsa-miR-367-3p, hsa-miR-367-5p, hsa-miR-3671, hsa-miR-3672, hsa-miR-3678-3p, hsa-miR-3679-3p, hsa-miR-3679-5p, hsa-miR-3680-3p, hsa-miR-3681-3p, hsa-miR-3681-5p, hsa-miR-3688-3p, hsa-miR-3689a-3p, hsa-miR-3689a-5p, hsa-miR-3689b-3p, hsa-miR-3689b-5p, hsa-miR-3689c, hsa-miR-3689e, hsa-miR-3689f, hsa-miR-3692-3p, hsa-miR-370-3p, hsa-miR-3714,
hsa-miR-371a-5p, hsa-miR-371b-5p, hsa-miR-372-3p, hsa-miR-372-5p, hsa-miR-373-3p, hsa-miR-373-5p, hsa-miR-374a-5p, hsa-miR-375-3p, hsa-miR-376a-3p, hsa-miR-376a-5p, hsa-miR-376b-3p, hsa-miR-377-5p, hsa-miR-378a-3p, hsa-miR-378a-5p, hsa-miR-378b, hsa-miR-378c, hsa-miR-378d, hsa-miR-378e, hsa-miR-378f, hsa-miR-378h, hsa-miR-378i, hsa-miR-379-3p, hsa-miR-380-3p, hsa-miR-381-3p, hsa-miR-382-5p,
hsa-miR-383-5p, hsa-miR-3910, hsa-miR-3913-5p, hsa-miR-3916, hsa-miR-3919, hsa-miR-3922-5p, hsa-miR-3924, hsa-miR-3925-3p, hsa-miR-3925-5p, hsa-miR-3926, hsa-miR-3927-3p, hsa-miR-3929, hsa-miR-3934-5p, hsa-miR-3936, hsa-miR-3938, hsa-miR-3939, hsa-miR-3940-5p, hsa-miR-3941, hsa-miR-3942-5p, hsa-miR-3943, hsa-miR-3944-5p, hsa-miR-3945, hsa-miR-3960, hsa-miR-3973, hsa-miR-3975,
hsa-miR-3978, hsa-miR-409-3p, hsa-miR-410-3p, hsa-miR-411-3p, hsa-miR-411-5p, hsa-miR-412-3p, hsa-miR-421, hsa-miR-422a, hsa-miR-423-3p, hsa-miR-423-5p, hsa-miR-424-3p, hsa-miR-424-5p, hsa-miR-425-3p, hsa-miR-425-5p, hsa-miR-4251, hsa-miR-4252, hsa-miR-4253, hsa-miR-4255, hsa-miR-4257, hsa-miR-4261, hsa-miR-4262, hsa-miR-4269, hsa-miR-4270, hsa-miR-4271, hsa-miR-4272,
hsa-miR-4273, hsa-miR-4278, hsa-miR-4279, hsa-miR-4282, hsa-miR-4284, hsa-miR-4286, hsa-miR-4287, hsa-miR-429, hsa-miR-4290, hsa-miR-4293, hsa-miR-4295, hsa-miR-4297, hsa-miR-4300, hsa-miR-4303, hsa-miR-4304, hsa-miR-4306, hsa-miR-4307, hsa-miR-431-5p, hsa-miR-4311, hsa-miR-4316, hsa-miR-4318, hsa-miR-4323, hsa-miR-4325, hsa-miR-4327, hsa-miR-4330,
hsa-miR-4418, hsa-miR-4421, hsa-miR-4423-5p, hsa-miR-4425, hsa-miR-4428, hsa-miR-4430, hsa-miR-4432, hsa-miR-4433a-3p, hsa-miR-4434, hsa-miR-4436b-5p, hsa-miR-4437, hsa-miR-4438, hsa-miR-4441, hsa-miR-4443, hsa-miR-4445-5p, hsa-miR-4446-5p, hsa-miR-4447, hsa-miR-4448, hsa-miR-4450, hsa-miR-4451, hsa-miR-4455, hsa-miR-4457, hsa-miR-4458, hsa-miR-4460, hsa-miR-4463,
hsa-miR-4464, hsa-miR-4465, hsa-miR-4467, hsa-miR-4469, hsa-miR-4472, hsa-miR-4476, hsa-miR-4477a, hsa-miR-4477b, hsa-miR-4478, hsa-miR-448, hsa-miR-4481, hsa-miR-4482-3p, hsa-miR-4482-5p, hsa-miR-4484, hsa-miR-4485-5p, hsa-miR-4491, hsa-miR-4493, hsa-miR-4495, hsa-miR-4497, hsa-miR-4499, hsa-miR-449a, hsa-miR-449b-5p, hsa-miR-449c-5p, hsa-miR-4500, hsa-miR-4502,
hsa-miR-4505, hsa-miR-4507, hsa-miR-450a-1-3p, hsa-miR-450a-2-3p, hsa-miR-450b-3p, hsa-miR-450b-5p, hsa-miR-4510, hsa-miR-4511, hsa-miR-4515, hsa-miR-4516, hsa-miR-4518, hsa-miR-451b, hsa-miR-452-5p, hsa-miR-4522, hsa-miR-4524a-3p, hsa-miR-4524b-3p, hsa-miR-4526, hsa-miR-4531, hsa-miR-4533, hsa-miR-4534, hsa-miR-4535, hsa-miR-4537, hsa-miR-454-3p, hsa-miR-454-5p, hsa-miR-455-3p,
hsa-miR-4632-3p, hsa-miR-4635, hsa-miR-4637, hsa-miR-4638-5p, hsa-miR-4639-3p, hsa-miR-4640-5p, hsa-miR-4641, hsa-miR-4644, hsa-miR-4645-3p, hsa-miR-4646-5p, hsa-miR-4648, hsa-miR-4649-3p, hsa-miR-4650-3p, hsa-miR-4651, hsa-miR-4652-3p, hsa-miR-4654, hsa-miR-4655-5p, hsa-miR-4657, hsa-miR-4658, hsa-miR-4659a-3p, hsa-miR-4659a-5p, hsa-miR-4659b-3p, hsa-miR-4659b-5p, hsa-miR-4662a-3p, hsa-miR-4662a-5p,
hsa-miR-4666a-3p, hsa-miR-4667-3p, hsa-miR-4667-5p, hsa-miR-4668-3p, hsa-miR-4668-5p, hsa-miR-4671-3p, hsa-miR-4675, hsa-miR-4676-3p, hsa-miR-4676-5p, hsa-miR-4677-5p, hsa-miR-4680-5p, hsa-miR-4682, hsa-miR-4683, hsa-miR-4684-3p, hsa-miR-4684-5p, hsa-miR-4685-3p, hsa-miR-4685-5p, hsa-miR-4687-3p, hsa-miR-4687-5p, hsa-miR-4688, hsa-miR-4690-3p, hsa-miR-4691-5p, hsa-miR-4693-3p, hsa-miR-4694-3p, hsa-miR-4695-3p,
hsa-miR-4695-5p, hsa-miR-4696, hsa-miR-4698, hsa-miR-4699-3p, hsa-miR-4699-5p, hsa-miR-4700-5p, hsa-miR-4701-5p, hsa-miR-4703-3p, hsa-miR-4703-5p, hsa-miR-4707-3p, hsa-miR-4708-3p, hsa-miR-4708-5p, hsa-miR-4709-3p, hsa-miR-4711-5p, hsa-miR-4713-5p, hsa-miR-4714-5p, hsa-miR-4715-3p, hsa-miR-4717-5p, hsa-miR-4719, hsa-miR-4720-3p, hsa-miR-4721, hsa-miR-4722-3p, hsa-miR-4722-5p, hsa-miR-4723-3p, hsa-miR-4723-5p,
hsa-miR-4725-3p, hsa-miR-4726-3p, hsa-miR-4726-5p, hsa-miR-4727-3p, hsa-miR-4728-5p, hsa-miR-4729, hsa-miR-4731-5p, hsa-miR-4736, hsa-miR-4738-3p, hsa-miR-4739, hsa-miR-4740-3p, hsa-miR-4741, hsa-miR-4743-3p, hsa-miR-4745-5p, hsa-miR-4747-5p, hsa-miR-4748, hsa-miR-4749-3p, hsa-miR-4753-3p, hsa-miR-4753-5p, hsa-miR-4755-5p, hsa-miR-4756-5p, hsa-miR-4758-3p, hsa-miR-4758-5p, hsa-miR-4762-5p, hsa-miR-4763-3p,
hsa-miR-4764-3p, hsa-miR-4765, hsa-miR-4767, hsa-miR-4768-3p, hsa-miR-4768-5p, hsa-miR-4769-5p, hsa-miR-4770, hsa-miR-4771, hsa-miR-4772-3p, hsa-miR-4772-5p, hsa-miR-4773, hsa-miR-4775, hsa-miR-4777-3p, hsa-miR-4778-3p, hsa-miR-4779, hsa-miR-4782-3p, hsa-miR-4783-5p, hsa-miR-4784, hsa-miR-4786-3p, hsa-miR-4786-5p, hsa-miR-4789-3p, hsa-miR-4789-5p, hsa-miR-4790-3p, hsa-miR-4793-3p, hsa-miR-4794,
hsa-miR-4795-3p, hsa-miR-4795-5p, hsa-miR-4796-3p, hsa-miR-4797-5p, hsa-miR-4800-5p, hsa-miR-4802-3p, hsa-miR-4802-5p, hsa-miR-4804-3p, hsa-miR-483-5p, hsa-miR-484, hsa-miR-485-3p, hsa-miR-485-5p, hsa-miR-486-3p, hsa-miR-486-5p, hsa-miR-488-3p, hsa-miR-490-3p, hsa-miR-490-5p, hsa-miR-491-5p, hsa-miR-492, hsa-miR-493-5p, hsa-miR-494-3p, hsa-miR-495-3p, hsa-miR-495-5p, hsa-miR-497-3p, hsa-miR-497-5p,
hsa-miR-498-5p, hsa-miR-4999-3p, hsa-miR-499a-5p, hsa-miR-499b-5p, hsa-miR-5000-5p, hsa-miR-5003-3p, hsa-miR-5006-3p, hsa-miR-5007-3p, hsa-miR-5007-5p, hsa-miR-5009-3p, hsa-miR-500a-5p, hsa-miR-500b-3p, hsa-miR-501-5p, hsa-miR-5010-3p, hsa-miR-5011-5p, hsa-miR-502-5p, hsa-miR-504-3p, hsa-miR-5047, hsa-miR-505-3p, hsa-miR-506-3p, hsa-miR-506-5p, hsa-miR-507, hsa-miR-508-3p, hsa-miR-508-5p, hsa-miR-5088-3p,
hsa-miR-5088-5p, hsa-miR-5089-3p, hsa-miR-5089-5p, hsa-miR-509-3-5p, hsa-miR-509-5p, hsa-miR-5090, hsa-miR-510-3p, hsa-miR-510-5p, hsa-miR-512-3p, hsa-miR-512-5p, hsa-miR-513a-3p, hsa-miR-513a-5p, hsa-miR-513b-3p, hsa-miR-513b-5p, hsa-miR-513c-3p, hsa-miR-513c-5p, hsa-miR-514a-5p, hsa-miR-514b-5p, hsa-miR-515-5p, hsa-miR-5187-5p, hsa-miR-5189-5p, hsa-miR-518a-5p, hsa-miR-518c-5p, hsa-miR-5192, hsa-miR-5194,
hsa-miR-5195-3p, hsa-miR-5196-5p, hsa-miR-5197-3p, hsa-miR-5197-5p, hsa-miR-519a-3p, hsa-miR-519b-3p, hsa-miR-519c-3p, hsa-miR-519d-3p, hsa-miR-519d-5p, hsa-miR-519e-5p, hsa-miR-520a-3p, hsa-miR-520a-5p, hsa-miR-520b-3p, hsa-miR-520c-3p, hsa-miR-520d-3p, hsa-miR-520d-5p, hsa-miR-520e-3p, hsa-miR-520g-3p, hsa-miR-520h, hsa-miR-524-5p, hsa-miR-525-5p, hsa-miR-526b-3p, hsa-miR-526b-5p, hsa-miR-527, hsa-miR-532-3p,
hsa-miR-539-5p, hsa-miR-542-3p, hsa-miR-542-5p, hsa-miR-543, hsa-miR-544a, hsa-miR-545-5p, hsa-miR-548a-3p, hsa-miR-548a-5p, hsa-miR-548ab, hsa-miR-548ac, hsa-miR-548ad-5p, hsa-miR-548ae-3p, hsa-miR-548ae-5p, hsa-miR-548ag, hsa-miR-548ah-3p, hsa-miR-548ah-5p, hsa-miR-548ai, hsa-miR-548aj-3p, hsa-miR-548aj-5p, hsa-miR-548ak, hsa-miR-548am-3p, hsa-miR-548am-5p, hsa-miR-548ao-5p, hsa-miR-548ap-5p, hsa-miR-548aq-3p,
hsa-miR-548aq-5p, hsa-miR-548ar-3p, hsa-miR-548ar-5p, hsa-miR-548as-3p, hsa-miR-548as-5p, hsa-miR-548au-3p, hsa-miR-548au-5p, hsa-miR-548av-5p, hsa-miR-548aw, hsa-miR-548ax, hsa-miR-548ay-5p, hsa-miR-548az-3p, hsa-miR-548az-5p, hsa-miR-548b-5p, hsa-miR-548ba, hsa-miR-548bb-3p, hsa-miR-548bb-5p, hsa-miR-548c-3p, hsa-miR-548c-5p, hsa-miR-548d-3p, hsa-miR-548d-5p, hsa-miR-548e-3p, hsa-miR-548e-5p, hsa-miR-548f-3p, hsa-miR-548f-5p,
hsa-miR-548g-3p, hsa-miR-548g-5p, hsa-miR-548h-3p, hsa-miR-548h-5p, hsa-miR-548i, hsa-miR-548j-3p, hsa-miR-548j-5p, hsa-miR-548k, hsa-miR-548l, hsa-miR-548n, hsa-miR-548o-3p, hsa-miR-548o-5p, hsa-miR-548p, hsa-miR-548s, hsa-miR-548t-5p, hsa-miR-548w, hsa-miR-548x-3p, hsa-miR-548x-5p, hsa-miR-548y, hsa-miR-548z, hsa-miR-549a-3p, hsa-miR-550b-2-5p, hsa-miR-550b-3p, hsa-miR-552-3p, hsa-miR-557,
hsa-miR-5571-5p, hsa-miR-5579-3p, hsa-miR-5580-3p, hsa-miR-5581-3p, hsa-miR-5581-5p, hsa-miR-5582-3p, hsa-miR-5582-5p, hsa-miR-5584-5p, hsa-miR-5585-3p, hsa-miR-5585-5p, hsa-miR-5586-3p, hsa-miR-5589-5p, hsa-miR-559, hsa-miR-5590-3p, hsa-miR-5591-3p, hsa-miR-5591-5p, hsa-miR-561-3p, hsa-miR-562, hsa-miR-567, hsa-miR-568, hsa-miR-5680, hsa-miR-5681b, hsa-miR-5683, hsa-miR-5685, hsa-miR-5688,
hsa-miR-5690, hsa-miR-5692a, hsa-miR-5693, hsa-miR-5695, hsa-miR-5696, hsa-miR-5697, hsa-miR-5698, hsa-miR-5699-3p, hsa-miR-5699-5p, hsa-miR-570-3p, hsa-miR-570-5p, hsa-miR-5701, hsa-miR-5702, hsa-miR-5703, hsa-miR-5704, hsa-miR-572, hsa-miR-573, hsa-miR-574-5p, hsa-miR-575, hsa-miR-5787, hsa-miR-579-3p, hsa-miR-580-3p, hsa-miR-581, hsa-miR-587, hsa-miR-588,
hsa-miR-590-3p, hsa-miR-590-5p, hsa-miR-591, hsa-miR-593-3p, hsa-miR-595, hsa-miR-599, hsa-miR-603, hsa-miR-604, hsa-miR-605-3p, hsa-miR-6068, hsa-miR-607, hsa-miR-6073, hsa-miR-6074, hsa-miR-6077, hsa-miR-608, hsa-miR-6081, hsa-miR-6083, hsa-miR-6084, hsa-miR-6086, hsa-miR-6088, hsa-miR-6090, hsa-miR-610, hsa-miR-612, hsa-miR-6124, hsa-miR-6126,
hsa-miR-6127, hsa-miR-6129, hsa-miR-6130, hsa-miR-6132, hsa-miR-6133, hsa-miR-6134, hsa-miR-615-3p, hsa-miR-616-3p, hsa-miR-616-5p, hsa-miR-6165, hsa-miR-619-3p, hsa-miR-619-5p, hsa-miR-620, hsa-miR-623, hsa-miR-625-3p, hsa-miR-625-5p, hsa-miR-627-3p, hsa-miR-627-5p, hsa-miR-629-3p, hsa-miR-629-5p, hsa-miR-630, hsa-miR-633, hsa-miR-637, hsa-miR-640, hsa-miR-642a-5p,
hsa-miR-642b-5p, hsa-miR-643, hsa-miR-646, hsa-miR-648, hsa-miR-649, hsa-miR-6499-3p, hsa-miR-650, hsa-miR-6500-3p, hsa-miR-6501-5p, hsa-miR-6502-3p, hsa-miR-6506-5p, hsa-miR-6507-3p, hsa-miR-6507-5p, hsa-miR-6508-3p, hsa-miR-6508-5p, hsa-miR-6509-5p, hsa-miR-651-3p, hsa-miR-6510-3p, hsa-miR-6511a-3p, hsa-miR-6511a-5p, hsa-miR-6511b-3p, hsa-miR-6511b-5p, hsa-miR-6512-3p, hsa-miR-6512-5p, hsa-miR-6513-3p,
hsa-miR-6513-5p, hsa-miR-6514-3p, hsa-miR-6515-3p, hsa-miR-6515-5p, hsa-miR-6516-5p, hsa-miR-652-3p, hsa-miR-652-5p, hsa-miR-653-5p, hsa-miR-654-3p, hsa-miR-655-5p, hsa-miR-656-3p, hsa-miR-658, hsa-miR-659-5p, hsa-miR-660-3p, hsa-miR-660-5p, hsa-miR-661, hsa-miR-663a, hsa-miR-663b, hsa-miR-664a-3p, hsa-miR-664a-5p, hsa-miR-664b-3p, hsa-miR-665, hsa-miR-670-3p, hsa-miR-670-5p, hsa-miR-671-5p,
hsa-miR-6715b-3p, hsa-miR-6715b-5p, hsa-miR-6718-5p, hsa-miR-6719-3p, hsa-miR-6720-5p, hsa-miR-6721-5p, hsa-miR-6722-3p, hsa-miR-6722-5p, hsa-miR-6726-5p, hsa-miR-6727-3p, hsa-miR-6728-5p, hsa-miR-6730-3p, hsa-miR-6731-3p, hsa-miR-6731-5p, hsa-miR-6732-3p, hsa-miR-6732-5p, hsa-miR-6733-5p, hsa-miR-6734-3p, hsa-miR-6734-5p, hsa-miR-6736-3p, hsa-miR-6738-5p, hsa-miR-6739-3p, hsa-miR-6739-5p, hsa-miR-6740-5p, hsa-miR-6742-3p,
hsa-miR-6743-5p, hsa-miR-6744-5p, hsa-miR-6746-5p, hsa-miR-6747-3p, hsa-miR-6747-5p, hsa-miR-6749-3p, hsa-miR-6751-3p, hsa-miR-6751-5p, hsa-miR-6752-3p, hsa-miR-6752-5p, hsa-miR-6753-3p, hsa-miR-6754-3p, hsa-miR-6754-5p, hsa-miR-6756-3p, hsa-miR-6758-5p, hsa-miR-6759-3p, hsa-miR-6760-5p, hsa-miR-6763-5p, hsa-miR-6764-3p, hsa-miR-6764-5p, hsa-miR-6765-3p, hsa-miR-6766-3p, hsa-miR-6768-3p, hsa-miR-6768-5p, hsa-miR-6769a-3p,
hsa-miR-6769b-3p, hsa-miR-6770-3p, hsa-miR-6770-5p, hsa-miR-6771-3p, hsa-miR-6773-3p, hsa-miR-6774-3p, hsa-miR-6775-5p, hsa-miR-6777-3p, hsa-miR-6777-5p, hsa-miR-6778-3p, hsa-miR-6778-5p, hsa-miR-6779-3p, hsa-miR-6779-5p, hsa-miR-6780a-3p, hsa-miR-6780a-5p, hsa-miR-6780b-5p, hsa-miR-6782-5p, hsa-miR-6783-3p, hsa-miR-6783-5p, hsa-miR-6784-3p, hsa-miR-6784-5p, hsa-miR-6785-5p, hsa-miR-6787-3p, hsa-miR-6787-5p, hsa-miR-6788-5p,
hsa-miR-6789-5p, hsa-miR-6790-3p, hsa-miR-6790-5p, hsa-miR-6791-3p, hsa-miR-6792-3p, hsa-miR-6793-3p, hsa-miR-6794-3p, hsa-miR-6795-5p, hsa-miR-6797-5p, hsa-miR-6798-5p, hsa-miR-6799-3p, hsa-miR-6801-3p, hsa-miR-6802-3p, hsa-miR-6803-5p, hsa-miR-6805-5p, hsa-miR-6807-3p, hsa-miR-6807-5p, hsa-miR-6808-5p, hsa-miR-6809-3p, hsa-miR-6809-5p, hsa-miR-6810-3p, hsa-miR-6810-5p, hsa-miR-6811-3p, hsa-miR-6811-5p, hsa-miR-6812-3p,
hsa-miR-6814-5p, hsa-miR-6815-3p, hsa-miR-6815-5p, hsa-miR-6816-3p, hsa-miR-6818-3p, hsa-miR-6818-5p, hsa-miR-6820-3p, hsa-miR-6820-5p, hsa-miR-6821-3p, hsa-miR-6823-5p, hsa-miR-6824-3p, hsa-miR-6824-5p, hsa-miR-6825-3p, hsa-miR-6825-5p, hsa-miR-6826-3p, hsa-miR-6827-3p, hsa-miR-6827-5p, hsa-miR-6829-3p, hsa-miR-6829-5p, hsa-miR-6830-3p, hsa-miR-6831-3p, hsa-miR-6831-5p, hsa-miR-6832-3p, hsa-miR-6832-5p, hsa-miR-6833-3p,
hsa-miR-6833-5p, hsa-miR-6834-5p, hsa-miR-6835-3p, hsa-miR-6835-5p, hsa-miR-6836-5p, hsa-miR-6837-3p, hsa-miR-6837-5p, hsa-miR-6838-5p, hsa-miR-6839-3p, hsa-miR-6840-3p, hsa-miR-6841-3p, hsa-miR-6842-3p, hsa-miR-6842-5p, hsa-miR-6843-3p, hsa-miR-6844, hsa-miR-6845-3p, hsa-miR-6846-5p, hsa-miR-6847-3p, hsa-miR-6847-5p, hsa-miR-6848-3p, hsa-miR-6848-5p, hsa-miR-6849-3p, hsa-miR-6849-5p, hsa-miR-6852-5p, hsa-miR-6853-5p,
hsa-miR-6856-5p, hsa-miR-6857-3p, hsa-miR-6857-5p, hsa-miR-6858-3p, hsa-miR-6859-5p, hsa-miR-6860, hsa-miR-6861-3p, hsa-miR-6862-3p, hsa-miR-6862-5p, hsa-miR-6864-3p, hsa-miR-6865-5p, hsa-miR-6866-5p, hsa-miR-6867-3p, hsa-miR-6867-5p, hsa-miR-6868-3p, hsa-miR-6869-5p, hsa-miR-6870-5p, hsa-miR-6871-5p, hsa-miR-6872-3p, hsa-miR-6873-5p, hsa-miR-6874-3p, hsa-miR-6875-3p, hsa-miR-6875-5p, hsa-miR-6876-5p, hsa-miR-6878-5p,
hsa-miR-6879-3p, hsa-miR-6880-3p, hsa-miR-6881-3p, hsa-miR-6882-5p, hsa-miR-6883-3p, hsa-miR-6883-5p, hsa-miR-6884-5p, hsa-miR-6885-5p, hsa-miR-6886-3p, hsa-miR-6887-3p, hsa-miR-6887-5p, hsa-miR-6888-5p, hsa-miR-6889-5p, hsa-miR-6890-3p, hsa-miR-6892-3p, hsa-miR-6893-5p, hsa-miR-6894-5p, hsa-miR-6895-3p, hsa-miR-7-1-3p, hsa-miR-7-2-3p, hsa-miR-7-5p, hsa-miR-7106-5p, hsa-miR-7107-3p, hsa-miR-7107-5p, hsa-miR-7108-3p,
hsa-miR-7108-5p, hsa-miR-7109-5p, hsa-miR-711, hsa-miR-7110-3p, hsa-miR-7110-5p, hsa-miR-7111-3p, hsa-miR-7111-5p, hsa-miR-7112-3p, hsa-miR-7112-5p, hsa-miR-7113-3p, hsa-miR-7113-5p, hsa-miR-7114-5p, hsa-miR-7150, hsa-miR-7151-3p, hsa-miR-7151-5p, hsa-miR-7152-3p, hsa-miR-7152-5p, hsa-miR-7154-3p, hsa-miR-7155-5p, hsa-miR-7156-3p, hsa-miR-7156-5p, hsa-miR-7160-5p, hsa-miR-7162-3p, hsa-miR-718, hsa-miR-744-3p,
hsa-miR-744-5p, hsa-miR-758-3p, hsa-miR-759, hsa-miR-760, hsa-miR-764, hsa-miR-765, hsa-miR-766-3p, hsa-miR-766-5p, hsa-miR-769-3p, hsa-miR-769-5p, hsa-miR-7703, hsa-miR-7706, hsa-miR-7843-3p, hsa-miR-7844-5p, hsa-miR-7845-5p, hsa-miR-7850-5p, hsa-miR-7853-5p, hsa-miR-7854-3p, hsa-miR-7974, hsa-miR-7977, hsa-miR-7978, hsa-miR-802, hsa-miR-8052, hsa-miR-8054, hsa-miR-8055,
hsa-miR-8062, hsa-miR-8064, hsa-miR-8066, hsa-miR-8067, hsa-miR-8070, hsa-miR-8072, hsa-miR-8076, hsa-miR-8079, hsa-miR-8081, hsa-miR-8082, hsa-miR-8084, hsa-miR-8085, hsa-miR-8087, hsa-miR-8089, hsa-miR-8485, hsa-miR-873-5p, hsa-miR-876-5p, hsa-miR-877-3p, hsa-miR-877-5p, hsa-miR-885-3p, hsa-miR-885-5p, hsa-miR-887-5p, hsa-miR-889-3p, hsa-miR-892b, hsa-miR-892c-3p,
hsa-miR-892c-5p, hsa-miR-9-5p, hsa-miR-920, hsa-miR-921, hsa-miR-92a-1-5p, hsa-miR-92a-3p, hsa-miR-92b-3p, hsa-miR-93-3p, hsa-miR-93-5p, hsa-miR-935, hsa-miR-936, hsa-miR-937-5p, hsa-miR-938, hsa-miR-939-3p, hsa-miR-939-5p, hsa-miR-940, hsa-miR-95-5p, hsa-miR-9500, hsa-miR-96-5p, hsa-miR-98-3p, hsa-miR-98-5p, hsa-miR-99a-5p
